# ZNF778 (zinc finger protein 778)

Organism: Homo sapiens
Source: ChEA3 tissue library, liver
Content: genes co-expressed with the factor in samples of this tissue

Co-expressed genes (300):
ERCC4, DUSP19, GAN, ZNF969P, COL19A1, LINC00680, NPPA, RGS9, UPK1A, AC002429.5, ZSCAN5A, VDAC1P8, RP11-1223D19.2, ARMH4, RP11-340E6.1, FAM187B2P, CCDC192, RP11-252A24.2, XXBAC-BPG32J3.20, RP11-497H16.7, ZNF286B, UBE2Q2P1, AC093642.5, FAM187A, FBXL13,
Z97634.3, RP11-301M17.1, ATCAY, C3orf86P, SUZ12P1, RP11-726G1.1, CCR4, XKR5, TMC3, PPP1R2P1, SLC38A6, RP11-295H24.3, OAZ3, RP11-381O7.3, SUGT1P3, HTR2A, ADGRE1, FER1L5, RP11-195F19.5, AC241377.1, CD99P1, KIF27, BBOF1, CH17-270A2.2, DCP1A,
ASXL3, LRRC74BNL, ALG1L2, KLRA1P, SLC25A51, KCNIP2, FAM184B, PAIP2, SEPTIN14P19, RP11-206L10.8, RPL23AP53, RPL23AP87, RP11-58E21.1, PTMAP2, ZNF718, UBE2Q2P16, SEPTIN7P6, PARGP1, ATE1OSP, DNAL1, RP3-449O17.1, ADAT1, CH17-472G23.2, RP11-353N4.5, SLX4,
BRD3OS, TPTE2P2, SUGT1P1, PRIM2, LRRC37A15P, UBE2Q2P2, HAUS5, RP11-551L14.4, RP11-451G4.2, GJA9, ZNF267, ANKRD20A17P, GTF2IP7, ANOS2P, AC016582.2, CA5B, CSNK1G1, RP11-403F21.4, CTD-2649C14.1, PKD1L3, C1QTNF9, RP11-885B4.2, SPECC1L-ADORA2A, LRRC37A6P, MISFA,
ADIPOQ, CCDC148, SMG1P6, EIF2B2, MTRF1L, RP3-454G6.2, ARHGAP11B, RPL7P42, IQCH, RSU1P2, SETMAR, INSL6, RP11-632K20.2, RP11-104G3.2, ANKRD7, RP11-100G15.12, C16orf46, ZC3H12B, KRTAP5-11, WHR1B, LRRC8B, EIF4ENIF1, TPTE2P6, RP11-611O2.3, TIMM23B,
SRP54-AS1, H3-7, CSPG4P11, RP13-512J5.1, KCNMB1, MRPL35P2, CCDC150P1, STRIP1, MUC22, KIAA2012, SLC2A4, RP11-96L14.7, RP11-848G14.2, CTD-2026D20.3, LINC00674, CCDC180, H1-12P, WASHC2FP, CFAP99, RPS4XP16, SYNJ2BP-COX16, TPTEP1, PTENP1, PARG, LIAT1,
DNAAF19, HAPSTR1, CTD-2547E10.6, GHRL, AC000095.12, AC156455.2, TRGV3, RP11-335G20.7, RRN3P2, RP11-214K3.25, RPS10P2, PRR34, LASP1NB, PPP1R2, ZNF19, CTD-2207L17.1, CCDC32, RP11-553K23.2, EEF1DP2, ABHD16A, RP11-643G16.4, ADAD2, RP11-212P7.1, TRGV2, SERGEF,
STPG2, STPG4, RP11-27I1.4, DPPA2P4, RP11-495P10.10, TSTD3P, RBBP4P2, RAD52, RPS10P16, TZMP1, CCPG1, BMS1P7, RSRC1, SPATA17, ALG10, MED28P7, LILRA3, CEP164P1, PGA5, GNRHR, SCG3, CATSPERZ, API5P2, RP11-478C6.2, FAM238A,
HCG27, BMS1P4, CC2D2B, CHFR, RP11-343C2.9, PCBP2P1, BMS1P2, SVIL2P, WASHC2EP, HLA-L, RP11-211G3.2, NUS1P2, ZNF891, LILRA1, HNRNPCP2, ERICH6, RP11-55J15.2, RP11-343C2.7, NKAPP1, ANKRD18DP, RP11-1277A3.2, ZNRF2P2, RP11-17M15.2, ST3GAL1P1, AC092798.2,
RP11-795F19.5, DNAAF4, IDI2, ASB15, OR2C3, FAM74A4, ZBTB45P1, ALX3, PDE4DIPP4, BP-2171C21.2, SEC22B, RP11-507K12.1, MIPEPP3, ESRRAP2, BMS1P21, OBI1, CFAP92, IL5RA, ZNF566, RP5-937E21.8, GLUD1P2, CENPN, EEF1DP7, FAM25BP, PYY2,
RP11-84A14.6, RP11-274B21.13, RPL23AP34, AC092835.2, LRRC37A11P, RP11-403I13.4, TMED11P, AL365273.1, XX-CR54.1, RP11-464D20.2, AC005779.2, LRTM3, YTHDF3, NBPF7P, RPL23AP51, PTMAP5, AC018804.6, ANKRD20A3P, DEFB109D, OR6E1P, ADRB3, SCAMP1, TRIM26BP, PTCHD3P1, AC243587.1,
HMGN2P5, SPINK7, ADAM20P1, ST13P5, HSFY2, RP11-1305N21.3, ENPP7P4, AC007389.1, RP4-614O4.11, GUSBP1, EFCAB11, RP11-211N8.3, RP11-727A23.1, OFD1P6Y, RPS21P4, AC007228.8, RP11-407P15.1, RP11-23J9.6, FHAD1, RP11-74M13.5, RPL23AP57, TEX12, FAM25A, RP11-508N22.9, PFN1P3
